RAC1 GTPase Cycle R-HSA-9013149
Homo sapiens, Enrichr library Reactome 2022

Set type: genes taking part in a curated pathway
Resource: https://reactome.org/download-data

Genes (178):
DOCK5, DOCK9, ARHGEF39, ARHGEF4, MCAM, ARHGAP5, PIK3R1, DLC1, DOCK7, DOCK4, IQGAP1, WASF3, VAV1, SH3BP1, TAGAP, WASL, PKN1, NHS, OPHN1, MPP7, WIPF3, ABL2, FARP1, WAS, FGD5,
ARHGAP12, ARHGAP42, PLEKHG3, GNA13, ARHGAP23, PIK3R2, BAIAP2, NCKAP1, MCF2L, VANGL1, FARP2, ARHGAP44, EMD, ARHGAP4, REPS1, ABR, ARHGEF11, BAIAP2L1, ARHGEF7, ARHGAP30, PLEKHG4, ARHGAP32, ABI2, SPATA13, VAV3,
ARHGEF10, WASF2, DOCK1, ARHGAP29, BUB1B-PAK6, GIT2, GMIP, ARHGEF25, DEPDC1B, NOXA1, ARHGAP25, ARHGEF19, WIPF2, DHDDS, ARHGAP21, BRK1, ARAP3, KALRN, CAV1, PARD6A, DOCK2, ARHGAP35, SNAP23, ITGB1, ARHGAP20,
ARHGDIB, NCF4, ARHGAP10, NGEF, ARHGAP26, SYDE2, PIK3CA, FAM13B, NOX1, LBR, PREX2, TRIO, JAG1, ARHGAP31, ARHGAP24, RAB7A, TAOK3, CDC42BPA, NCKAP1L, PREX1, FERMT2, KTN1, PLD2, NOX3, EPHA2,
VAV2, VRK2, DEF6, NISCH, NCF2, WASF1, ERBIN, FMNL1, ARHGEF6, ARHGAP22, TMPO, DOCK3, CYFIP2, ARHGAP1, SOS1, DIAPH3, CYBB, PRKCSH, SRGAP2, GARRE1, ESYT1, SOS2, IQGAP3, ARHGAP45, DOCK6,
SLC1A5, ARHGAP17, PLEKHG6, DOCK11, PLEKHG1, GIT1, FAM13A, TIAM2, ALS2, CDC42EP1, TIAM1, AMIGO2, ARHGAP39, ECT2, ARHGDIA, PIK3R3, NOXO1, CDC42EP4, DOCK8, RACGAP1, ARHGAP33, DOCK10, SRGAP1, WIPF1, SWAP70,
ARHGAP27, CYBA, ARHGEF15, PKN2, EGR2, ARHGAP15, RASGRF2, ARHGAP9, MPZ, NCF1, CYFIP1, PLEKHG2, ARHGEF18, IQGAP2, MCF2, ARHGEF5, RNASE1, TFRC, YKT6, LEMD3, ARAP2, PAK4, CDC42, LAMTOR1, ARAP1,
ABI1, VAMP3, MYO9B
